Organism: Homo sapiens
Source: miEAA, miRPathDB Reactome mature

microRNAs (1):
hsa-miR-139-5p

microRNA set: Voltage gated Potassium channels
